# familial hypocalciuric hypercalcemia 1

Organism: Homo sapiens
Source: Alliance of Genome Resources disease annotations
Evidence codes: IAGP association of genotype and phenotype; IEA electronic annotation

A familial hypocalciuric hypercalcemia that has material basis in heterozygous loss-of-function mutations in the CASR gene on chromosome 3q21.

Associated genes (1):
- CASR (calcium sensing receptor): implicated, IAGP; IAGP PMID:7916660; IAGP PMID:7726161; 1 more | implicated via orthology, IEA based on Casr (Mmu)

Identifier: DOID:0060700
Synonyms: familial benign hypercalcemia 1; familial benign hypercalcemia type 1; familial hypocalciuric hypercalcemia, type 1; familial hypocalciuric hypercalcemia, type I; FBH1; FHH1
Parent terms: is a familial hypocalciuric hypercalcemia
